GO term: G protein-coupled UTP receptor activity
Species: Sus scrofa
Database: Gene Ontology annotations
Description: Combining with a nucleotide and transmitting the signal to a heterotrimeric G-protein complex to initiate a change in cell activity, activated by UTP.
Identifier: GO:0045030
Parent terms: is a G protein-coupled pyrimidinergic nucleotide receptor activity
Aspect: molecular function
Evidence codes: IBA biological aspect of ancestor; IEA electronic annotation

Genes annotated directly (2):
- P2RY2 (purinergic receptor P2Y2): enables, IBA
- P2RY4 (pyrimidinergic receptor P2Y4): enables, IBA; IEA
